Gene set: Extrinsic allergic alveolitis
Species: Homo sapiens
Database: Enrichr library DisGeNET
Set type: genes associated with a disease
Resource: https://www.disgenet.org

Genes (27):
TLR9 IL10 SOD2 IFNG IL1B IL18 IL23A LGALS9 CUL9 PSMB9 IL13 CD34 HLA-DRB1 S100A6 TAP1 IL12A PSMB8 ITGAM SEC14L2 NELFCD IL4 CCL18 TNF CXCL5 GLRX
IL17A MUC5B
